Organism: Homo sapiens
Source: ChEA3 tissue library, brain
Content: genes co-expressed with the factor in samples of this tissue

Co-expressed genes (300):
MRPL57P6, CACNA2D3, SYNE1, RYR2, UNC80, UROC1, CYCSP35, RP11-512G4.1, OR5M11, TRIM64C, KRT74, TRAV13-1, LL22NC03-22A12.9, OR10J1, MTHFD2P5, TRMT112P3, MMP26, RPS17P13, OR7E105P, DGKI, SPIN1, RTP2, C4orf50, SMG1, LRRC7,
ACTRT1, EIF4EBP2P3, ZNF483, CT83, PCLO, CACNB4, AP000769.1, CSMD3, SAMD12, CACNA1E, TTN, GRM5, SGIP1, GXYLT1P3, GABRA4, RIMS2, KCNMA1, SMG9, GRIA2, KPNA5, STXBP5L, CACNA1C, HERC1, ADGRV1, ADGRB3,
LRP1B, FAM135B, ZNF831, GRIN2B, PPP1R12B, ARHGAP20, PDE4DIP, SLC8A1, RP11-43P5.1, SCN8A, LONRF2, CCDC144A, SLC4A10, KCNB1, NEK10, RPL39P29, RP11-556G22.1, NAV3, NEDD4, VPS13C, LINC02694, ARHGEF12, CSMD1, POM121L2, MAP3K9,
PEG3, FMN1, MTCYBP7, MRTFB, REPS2, NTRK3, NALCN, TMEM45A, BLOC1S6, RIMS1, CFAP54, NEGR1, DLG2, ANKRD36BP2, WDPCP, GRIK2, GUCY1A2, SCN2A, TBC1D8B, GABRA2, DLGAP2, AJAP1, KALRN, MYH4, ATXN3,
VPS13D, AKAP11, SMG1P1, ARHGAP26, PPARGC1B, KCNH1, AC007387.2, TRIM63, ABCA5, MACF1, CDKL5, CTB-127M13.1, KARS1P1, EPHA6, MCF2L2, MYCBP2, GEMIN2P2, JAKMIP1, EPB41L2, KIAA1328, ANK3, NETO1, KCNA4, ERICH3, ST8SIA3,
FRY, HECW2, ARFGEF3, PDZD2, MAGI2, ANKS1B, ATP8A1, DST, WDFY3, FRRS1L, HIVEP2, IQCJ, NEXMIF, EML6, RP11-10G15.4, KYNU, FRMPD4, NFAT5, PLCB1, MAP3K5, SYT16, MRPL35P2, CFLAR, RP11-457K10.2, DPY19L2P1,
ZDHHC23, SPTBN1, BTBD8, CPEB3, HYDIN2, SORL1, ERC2, SMG1P3, SLC7A14, FAM241A, UBR3, KCNS2, CNKSR2, BLTP1, MYO5A, DOCK3, TRANK1, AC024560.3, HTR4, SORBS1, OTOGL, TTLL7, ATXN1, RYR3, RABGAP1L,
ADAM22, HMGB1P31, RP6-60B16.1, CLASP2, LRRK2, SLC22A24, KCNMB2, PSD3, ATP8A2, DMXL2, SLMAP, ARHGAP21, C18orf63, GPRASP1, DGKB, CH17-472G23.4, SMARCA2, NF1, SULT1B1, ATP9B, KSR2, TNIK, CLIP4, USP17L11, PCDH9,
MTUS2, ANK2, KCTD16, RP11-1212A22.4, ITPR1, TSPYL2, AKAP5, GAD2, STXBP5, NBEA, CACNA1B, SMLR1, RORA, KCNQ5, ZNF44, AC026369.1, GPR61, SLC24A2, CIT, LMO7, NR3C2, DOP1A, ZDBF2, DENND3, MYO9A,
USP17L2, FTO, NRXN1, RGS7BP, DOCK9, LYST, ERBB4, SCN1A, TMOD2, AAK1, SLC9A7, ATP2B1, IMPDH1P11, DCLK1, DOCK4, FUT9, TMEM132B, ARAP2, PEX5L, PLA2G7, RP5-908D6.1, GRIN2A, B4GALNT2, CSRNP3, TNR,
PURA, MCTP1, GRIA3, PRKCB, PKDREJ, PLEKHG5, STEAP2, SPTAN1, SORCS3, SPRING1, LPGAT1, RP11-781M16.1, PPFIA2, RP11-118G23.4, DUX4L18, DMD, HCN1, GABRB1, RAD50, CACNA1D, GRM7, RAPGEF5, RPS6KA5, ACSL6, CTD-2146O16.1,
AL596220.1, LLNLF-18A12.1, VPS13A, ARPP21, ACVR1C, SLC1A2, GPR179, SNX18P8, TPD52L1, FAT3, FAM153A, ANKRD36, RP11-434C1.6, WDR17, MUC3A, PAK3, TMEM212, LRFN5, PLPPR4, ATP9A, RALGAPA1, UNC13C, CCDC125, FGF13, FAM228B

Transcription factor: ESR1 (estrogen receptor 1)
